Organism: Mus musculus
Source: CellMarker 2.0
Tissue: Bone marrow
Condition: normal

Marker genes (9):
- Pdcd1 (programmed cell death 1): experiment (PMID 33201171)
- Cxcr5 (C-X-C motif chemokine receptor 5): experiment (PMID 33201171)
- Il21 (interleukin 21): experiment (PMID 33201171)
- Icos (inducible T cell co-stimulator): experiment (PMID 33201171)
- Tox2 (TOX high mobility group box family member 2): experiment (PMID 33201171)
- Ascl2 (achaete-scute family bHLH transcription factor 2): experiment (PMID 33201171)
- Bcl6 (B cell leukemia/lymphoma 6): experiment (PMID 33201171)
- Sh2d1a (SH2 domain containing 1A): experiment (PMID 33201171)
- Il4 (interleukin 4): experiment (PMID 33201171)

Cell type: Germinal center (GC) T follicular helper cell, Bone marrow
Cell Ontology: CL:0009062
Papers: Single-cell lineage mapping of a diverse virus-specific naive CD35 T cell repertoire. The Journal of experimental medicine 2020 (PMID 33201171)
